Organism: Homo sapiens
Source: Harmonizome dataset Klijn et al., Nat. Biotechnol., 2015 Cell Line Gene Expression Profiles
Set type: cell line
Association: gene-cell line associations by differential expression of gene across cell lines
Measurement: gene expression by RNA-seq

High expression (967):
UPK2, PLEKHG4B, TMEM41A, ATRN, ABCC5, SPACA6, NSFL1C, JDP2, TRMT44, OBSL1, ARHGAP21, DNAAF9, MATCAP2, PSMF1, FHDC1, SCD5, GAN, TEAD3, ACHE, GOLIM4, MCM8, CYB5R1, STRN, MIR570, MFSD8,
SDHAP2, SLC29A3, SCARA3, SNRPD3, TCF7L1, BID, PPP2R3A, MCCC1, DIPK2A, RASGRF1, SLC35G1, GOLPH3, GNAQ, MIR4720, LIPH, MIR4775, HTATSF1, SLC10A7, OSR2, CCNYL1, LIMA1, CHRNB1, AP1B1, PIGG, TMEM230,
EEA1, ZFR, IQCJ-SCHIP1, TRMT6, CC2D2B, AMOT, SCHIP1, ANKRD6, CLHC1, POLR2E, ING2, ALDH16A1, SLC30A6, TMEM254-AS1, HACD2, NXT1, TMEM109, ABCF3, TMTC3, RHBDD3, FKBP1A, IRF3, PCYT1A, SENP2, DGCR6,
UBOX5-AS1, USP43, ANKH, OTULIN, PLEKHA8, SLC44A2, UBOX5, SNORD125, PANK2, TPM3P9, VSIG10, DGCR11, DVL3, MIR3653, ZNF211, CNOT12, FAM110A, GTF3C2, NRBP1, ZFYVE9, SNORD56, ABHD8, SCUBE3, BCL2L12, GUSBP1,
TTC13, GDPD3, EIF4G1, SNORD2, PRDX6, FDX1, DNAJB11, ACP1, BCYRN1, PWWP2B, ZNF707, SNORD62B, SRPRB, SLC5A6, MIR22HG, CTSV, PCSK6, ZNF761, GTF3C2-AS1, SMIM5, KRT80, SMYD2, NECTIN4, CCDC127, C5orf22,
CFAP206, ZNF613, SNHG9, LY6E, CHEK2, SLC11A2, TOMM34, ATP6V1B1, GRHL3, ACKR2, PGRMC2, NUP155, ADI1, ZNF615, SNORA4, ZNF468, NEDD1, EIF2B5, SMAGP, LIMK2, SDCBP2-AS1, ZNF774, B4GALT4, ADD3-AS1, SNORD88C,
RPL23AP64, ASIC1, GYS1, LATS2, LOC389247, DNAJC27, CENPO, MYORG, SNORD57, SMC4, SOX13, TASOR2, ATAD2B, MGAT3, BPGM, AUNIP, CCDC126, DDRGK1, POLR3B, DROSHA, TMEM117, PAQR7, F11R, LHX4, CENPB,
ADISSP, THUMPD2, PLRG1, SLC9A6, PPT2, SLC17A5, LOC100131262, ABCA11P, ATP13A3, ANLN, OTX1, ADCY4, FLVCR2, UGP2, RBMS1, MTMR3, MYNN, E2F6, ZNF530, GPR75, ALG3, TRIM59, TASP1, HMGN3-AS1, MYH14,
MIR937, MIR4292, ZNF28, RSRC1, MARCHF6, COMT, HIC2, MIR4761, RDX, SH3YL1, OTUD4, IGFBP3, MED22, SNX5, RHOU, FSTL1, FBXW8, CAST, MIR1182, DDX1, MISO1, AKTIP, NOCT, NCOA1, HSP90B1,
SNORD52, ZNF286A, MRPL33, CYBRD1, DNAJC25-GNG10, TMEM266, GEN1, TREX2, ESS2, VPS54, RNY5, PPM1H, MIR1915HG, SORT1, IGF2BP3, CPAP, RAB12, CDV3, TMEM191A, PACRGL, WNT4, SBNO2, MINDY2, IFT80, PAFAH1B1,
C1orf53, MT-TM, EXOC3, ZNF622, ITPKC, MPP7, TMEM205, SEC62, MPZL3, ZNF284, HMGN3, ARHGAP23, OVCA2, CDKN2AIP, SNORD103B, PI4KA, SKIDA1, ECE2, ATMIN, ZNF432, GPR137C, SPTAN1, ZNF433, MANBA, COMMD2,
SNAP29, ARL4A, FAM89A, GZF1, SNORD81, NUP62, KCNMB3, EPN1, ZNF841, PPT2-EGFL8, SDHAP1, GXYLT1, GBF1, GNG10, SENP5, NEK7, SNORD110, SMG7, DPH1, ARHGAP10, AKT1S1, SUB1, EI24, ELOVL6, LPCAT1,
MTMR12, RYK, FNDC3B, SNRPB, FKBP1A-SDCBP2, PLAGL1, IDH3B, CDC42EP3, WDR70, SDHA, CXCL16, INPP5A, NCAPG, LOC148709, WWC2, OPN3, SNORD32A, PPIL2, SNX24, PPIC, CRKL, MBOAT7, USP42, TSLIG3A, DICER1,
EIF2AK1, HIF1AN, ZNF473, TBX1, ASXL2, LGR4, GRHL1, AMOTL2, DCUN1D1, SCARNA27, LOC100652897, PNKP, RANBP17, RPL12, GRAMD2A, PIK3CA, RHOBTB2, SLC29A2, ITGB1BP1, ILRUN, SNX2, ICE1, ZNF547, CTDSPL, TNK2-AS1,
CDC45, PRSS12, SNORD119, RALGPS2, EGFL8, SMG1P7, TENT5B, CATSPERG, PEX13, ELF2, SMPDL3A, SNORD1C, TMEM44-AS1, ZNF649, PBX2, SNORA10, NAGK, SCLT1, MIR548D1, SNORA63, TMEM25, SELENOT, ADD3, MIR4749, ACAP2,
FGF11, MIR548AA1, FIZ1, ARMC8, UBL3, NSG1, GARIN1A, MIR4742, SLC22A5, MIR3176, BNIPL, SNORA13, TWSG1, SNORA17B, EPAS1, STT3A, TMC2, CDK3, DOCK3, PI4KAP2, CERS5, ASAP2, SKP2, METTL16, ZNF321P,
TSSK2, GAB1, RDH10, ATF6B, PRKCH, KIF20B, TMEM38B, RTL10, TRIP10, AURKC, PLEKHA1, DNAAF10, CCNA2, SNORD77, TBCCD1, RNF24, GCA, SPINT1, ZNF544, KIAA0319, SLC15A2, IQGAP1, PDCD6, SLK, ENTPD4,
LOC100506551, CCDC34, PEX26, SNORA51, POMT2, KDELR2, PRRG2, ESPL1, LOC400590, GPLD1, CERCAM, TMEM160, CLU, KPNA4, TOPBP1, ZNF480, TGFBR3, NR3C2, TOP3B, SLC2A3, MPHOSPH10, IL15RA, TMEM39A, OSBPL1A, SNORA20,
KAZALD1, SNORD18A, SNORA31, TSC22D1-AS1, SH3GLB2, C3orf49, UBXN7, MCIDAS, RNF7, EOLA1-DT, ESRP2, ZNF551, SNORD80, FBXO4, KMO, SNORD88B, PRRG4, THAP7, MT-TQ, PEDS1, SUMF1, ZNF45, EFCAB14, WNT9A, SMAD1,
PIERCE1, ITPA, PLAAT3, ZNF816-ZNF321P, RNF144B, GGCT, CHPF, ATPSCKMT, SOS1, BICDL1, MPIG6B, SLC16A8, COX20, TET3, NUP58, SNORD36A, OVOL3, TMEM41B, MRPS26, NOL10, P3H4, HFE, PSPC1, PCNA, ZNF235,
SASH1, ZNF614, FAM50A, DNAJC9, IKZF2, ENTPD1, MT-TI, UBE2L3, PTOV1, GET4, SF3B6, EPB41L4A, SPRING1, TMEM106C, NIPBL, CCDC186, SNORD79, SNORA81, HEATR5A, FHIP1A, TMEM254, FMR1-AS1, LEMD3, PAK2, TSPAN12,
LMBRD2, RGL2, DDTL, TSPAN13, NME6, PSME4, FMR1, HNRNPUL1, CEMIP2, APLP2, LOC646021, NPIPB5, UBE2E1, SMOX, TMPO, ZNF600, TINCR, PIAS3, NKIRAS1, MRPL46, MAPK1, ZNF587, NTN1, MIR1248, ALAD,
SCARNA22, ZNF765, NR2F2, SNORA16A, MED15, C1QTNF6, PIAS1, ZNF813, ZNF704, DDT, LOC100506596, ZNF721, CENPL, CAMK2G, NCBP2AS2, SPECC1L, EFCAB14-AS1, SNORA65, MUC6, ZNF701, KCNIP4, LOC100507131, MTMR11, TBC1D17, VEZT,
LOC100130746, MYO1C, MB21D2, LRRC8D, ZNF773, ABHD16A, NIPAL1, SLC38A9, SNHG33, TNFRSF10D, SNORD17, GDE1, NR2F6, MOB3B, MTCL1, SGPP1, PPIL1, CHUK, REXO1, LOC220729, TET2, SNORD86, SAP25, ZNF552, FBXL17,
CRYBB2P1, SNORD65, GYG1, COLGALT2, SRPK1, TEN1-CDK3, TM9SF3, DTNB, LOC90834, LOC100507547, FRS2, UFD1, MIR1909, PDGFC, TMPPE, SC5D, SNORA26, MRPL3, SNORD23, SOS1-IT1, MYLK3, PLCE1, WDR53, ACTL6A, LOC645513,
LOC100130548, SMIM13, PSMD2, TBC1D13, METAP2, SPATA9, KLHL22, YDJC, IDS, FKBPL, SNORD58C, CENPA, SH2D4A, ENTPD1-AS1, BMS1P20, RAET1E-AS1, RDH14, FCHO2, KCNAB1, PPL, ZNF283, SNORA27, MAPK14, STK3, PRICKLE4,
NDUFAF6, ZNF641, ENTPD7, LINC00641, EMC2, CYTH3, LOC100132731, SNRPC, DTX4, CDC50A, C1orf35, MBNL1-AS1, ARSK, CRK, RPL37, ATP11B, B3GNT2, SLC4A1AP, ATP6AP1, CWF19L2, DAG1, ERLIN1, PINK1, TDG, DOLPP1,
TAF11, SMG7-AS1, LOC732360, BCL9L, SEC22A, ZNRF3, BTBD3, SERTAD3, HNRNPU, PNPT1, CYRIB, ETHE1, LSG1, PPP1R12B, UBE2G1, HDGF, TRMT2A, LOC100506023, FAM220A, TEX261, SNORD48, MTMR6, DHX57, SPSB2, EXPH5,
LINC02878, ESF1, SRXN1, PUS3, MT-ND5, FANCE, PCGF5, SLC23A2, MBNL3, MIR1306, NAA15, SPTBN2, S100A10, TMEM167A, RGL4, AGAP6, DGCR2, TRIM16, MBOAT2, TUG1, TSC22D2, ANXA7, ACOX3, TVP23C, SIK3,
ZBTB4, SNORD75, TMEM184C, HP11026, PPM1L, SERP1, NHSL3, ZMYND19, UBL4A, NME9, CD99P1, WEE1, ZNF137P, INPP5K, SLC2A11, GFM1, MIR570HG, DYNLL2, LGALSL, MRPL36, NAPB, SYDE2, PSMC1, CDC25A, SNORD38B,
MTND2P28, PRKCI, FASTKD3, PRR12, ACP7, ZNF525, DEK, OTUD7B, RCN2, CTU1, CRLS1, MFN1, GEMIN7, CCDC121, PANK1, TRAPPC2B, LOC100507291, GMCL1, TFAP2C, ZNF219, ZDHHC12, SNORD102, LIN52, EIF4EBP2, LOC646762,
HINT3, BHLHE41, NAA25, GXYLT2, TNS1, PLEKHG6, MIOS, ACTA1, ZNF513, MINAR1, USP38, SNORA6, S100A11, PLXNB1, SNORD33, RHOBTB3, ARHGEF19, SNHG7, DPY19L4, RRP36, UCP3, RANBP1, GOLGA2, NDUFS6, RAB33B,
SNORD35A, SLC31A2, LRIG3, MEX3D, STT3B, YAP1, TICRR, TMED10P1, SNORA17A, PRODH, BIRC6, FZD6, EIPR1, CCSAP, CDK8, JOSD2, SLC10A3, CSRNP1, ST7-OT4, ZNF362, PMEL, CXCR5, SLC30A1, TPGS2, FOXC1,
ZNHIT6, COPB2, PRKAA1, PCNA-AS1, KANSL2, TBCK, DAP, TMEM267, MRPL47, SNORD87, SPRN, LOC100506458, SNORD96A, SLC60A2, ZZEF1, MAPKAPK5, CENPBD2P, BAG1, C1GALT1, SNORA2C, FIRRM, DPH6-DT, SYNE4, PPP2R1A, SNORD49B,
TTC9, COX19, PTGES, SH3D19, SETD3, ZNF611, ZNF343, NAF1, ATL2, ZNF579, RPA1, FBXL3, DNAJC25, DPY19L2P3, ZNF644, ERG28, BBS7, LY6G5B, ZNF702P, RASGRP4, ABCE1, TOR1B, MUC3B, ZMAT3, BRD9,
DDHD1, HS6ST1, POLQ, SH2D3A, MIR1291, PCYOX1, ZNG1B, BMS1P4, DGCR8, LENG1, ACP4, TMEM40, TROAP, OCRL, NDFIP2, LOC100510710, CEP72, LCA5, LIPA, VCPKMT, SNORD50B, ANKRD46, NECTIN2, FGFR3, AP2M1,
PEAK1, LOC100131691, RASSF2, SRRD, SKIL, CYP1B1, COX14, SELENOI, MT-TL1, SNORD35B, ZNF776, CYP2S1, ATE1OSP, ZNF607, CAB39L, JMJD1C-AS1, ICAM1, GNB4, ATP2B1-AS1, NT5C1B-RDH14, CAPN12, CENATAC, PPP4R3B, KIDINS220, ITM2C,
TRAPPC12, DNAJC19, TLE2, PRC1-AS1, TARBP1, GBA1LP, RNASEH1, FTH1P3, TSR1, LOC100288152, ZNF221, GREB1L, EGFR, ZBTB34, SMC6, STX6, ZNF417, RIMOC1, CREB3L2, TFIP11, PGBD3, CATSPER2, DPY30, PLEKHA7, NBPF15,
PLEKHF2, XRN1, SPRYD4, CATSPERD, SDF2L1, SNORD34, PKP3, FAM171B, MKKS, KCNJ14, HNRNPLL, REEP5, EIF4ENIF1, SP6, RDM1, ZNF419, MSH6

Low expression (622):
ZNF19, ZSCAN16-AS1, GNB1, ERAL1, GIT1, MARF1, ABHD14A, TMEM164, UBE2O, GTF2H2, LOC143188, MAST3, APOBEC3F, NSUN5, AKT1, BTBD1, RN7SK, NTAN1, SPATA1, CHM, GTF2H2C_2, INCA1, LOC100288778, PDCD4-AS1, PIERCE2,
REC8, PARN, LOC399900, ZKSCAN8, TSC22D3, ZC3HAV1, HIP1, IMPDH1, SIPA1, PEX6, DPF2, DAD1, CEP20, FBXL9P, RRN3, POLDIP3, PRPSAP1, TINF2, PPARA, SLC9B2, RABGGTA, PHF20, PIANP, TMCC1-DT, PGM1,
CD27, DENND11, ZBTB20, PCK2, MLKL, DHRS4-AS1, RANGRF, ZBED8L, POLRMT, TET1, FSD1L, FRMD8, POLDIP2, OPRL1, FASTKD2, FCGRT, SNX15, RARA, LINC01011, IRF5, SAMM50, NDE1, OXCT1, PBDC1, FAF2,
GSTM4, GNAI2, SIN3A, ZNF585A, POLR2B, TSPO, ZNF100, ARSA, NMB, SNTA1, ARHGEF7, VMA12, ZSCAN2, PKDREJ, GDF9, AASS, GOSR1, PHF12, VAT1, PARVB, SRP72, SNUPN, C14orf119, COPRS, PFKP,
CDPF1, STK24, PRMT6, BSG, ERCC4, GOLGA2P5, DDB2, UBL7, IRF9, GADD45A, PDPR, UNC5CL, PPM1M, TCEAL8, ZMIZ1, PGK1, IAH1, THRA, NDUFA6, ZDHHC8, C11orf68, UQCC1, ABCC1, SGCB, CERS2,
DNM1P35, WEE2-AS1, CRAT, TRIM69, MAGIX, IFT38, EMC10, STAT5A, CDC16, ATP5MC3, NRSN2, RNF8, PARP3, CHIC1, RASA3, LRFN4, PACSIN2, LRRFIP1, APOBEC3A, TMSB10, RFFL, ZNF561-AS1, TMEM219, HSD11B1L, ABTB1,
NEDD8-MDP1, TRABD, NR1D1, BAG5, TIGD6, GARIN5A, CCDC28B, SOCS2, RAB11FIP2, HTR7P1, TXNIP, AMDHD1, PCDH12, BFAR, ZNF792, BCL2L2-PABPN1, TRANK1, LTBP4, LCK, OXA1L, ACIN1, CUL4A, TICAM1, TBC1D1, ZP3,
DMAC1, NUFIP2, RFX5, ZNF114, ERCC3, TPP2, FAH, AGPAT4, SBF1, UTP6, MTFMT, CYB5D1, FBXO41, LOC100130331, LOC100653061, MCTS2, HSDL1, SEPTIN9, TMPRSS6, GSTM1, MYOM1, NF1, FADS3, BICDL3P, KLF13,
PKD1L1, LOC100507437, LOC100293704, CRLF3, TMEM225B, PRXL2B, ERCC5, RFWD3, ENKD1, CARD19, PSME2, TBC1D22A, SLX1A-SULT1A3, SLC25A35, WFDC3, LYRM1, ZNF561, MARK3, LDHD, LRRC37BP1, KIAA0930, NRSN2-AS1, APOBEC2, TTLL1, TCIRG1,
SNAPC3, MTMR9LP, FBXO43, GSTM2, S1PR5, LINC00957, GSS, KLC1, PABPN1, ABCC6, PML, POFUT4, FLOT2, TRPC4AP, HCST, CNOT8, ADAMTS7, TGDS, BDH1, IVD, HINT1, ARL8A, KANSL3, GAL3ST4, SUPT6H,
GRAMD4, MIR3911, BMERB1, MMEL1, ZKSCAN5, LOC728613, LOC100129534, MAP2K3, HECW2, ANKRD13B, BIVM-ERCC5, LAMB2P1, AIP, APOBEC3B, CHKB-DT, GTF2E2, CFAP184, MYH11, PARP10, EMC9, RSAD1, BTN3A2, CIDEB, CISH, RAD51L3-RFFL,
NGDN, TWF2, NEIL2, VWA5A, RBFOX2, CTSW, GPI, SLC35C1, RNF20, RNF31, ZC2HC1C, CDK9, CBY3, FPGS, CCNE1, OPLAH, TYW1B, SPAG5, PAICS, FLJ42351, FAM167B, CAMTA2, SCYL1, MTA1, ABR,
IL11RA, ZYG11B, UBAC2-AS1, IFNGR2, TBCD, ZC3HC1, CHAMP1, NEDD8, TNFSF12-TNFSF13, API5, PDE2A, ITPKB, SMKR1, UAP1, AZIN2, SARM1, BRF1, RECQL, MVP, SCO2, WASF2, C1orf216, IRAK2, MEF2B, NAV1,
TRAF5, HEATR6, SEPTIN4, TMEM38A, PTPN18, BECN1, DELE1, PRRT3, RBM23, OTUD5, TM4SF19, TANK, ARSD, ADIPOR2, MIR564, PLEKHA4, TAS2R5, NAGS, AK4, HOXB3, CATSPERZ, COPS6, SH3PXD2A, CD27-AS1, RCBTB2,
SCAMP1-AS1, RAB11B-AS1, PLCL2, KLHDC1, ATF2, AACS, ZNF775, TRABD2A, ANGPTL6, MX1, CLK3, TTLL12, UNC119, ZNF846, COA8, ZNF585B, CFAP58, TMEM42, GSTM3, TNFRSF10A, SDF2, RAP2A, CDIPTOSP, TUBB4A, LOC440600,
TAF6, CMA1, PCCA, TRAPPC2L, ITCH, PSMB8, GMPR2, AFAP1L2, TCF7, UBE2F-SCLY, LOC145783, SERPINB6, EIF1, SMAD5, ADA, GPR68, BTN2A2, ARPIN, CLTRN, TAPBPL, CIMIP2B, CACNA1A, NMU, MCAM, CLBA1,
NPIPA1, HLA-L, SLC46A1, TBXAS1, OGFR, CZIB, TBC1D16, RABGEF1, NOTCH4, TCF20, LOC400927, SAT2, MAFG, ACADM, SAYSD1, UBE2Q2, UBL7-DT, MED16, MDP1, PRKRA, TAOK1, ARRDC4, SIVA1, RPS6KA1, WDR36,
QTGAL, EPB41L2, S100A6, ARHGDIA, SH3GLB1, LINC03040, MPG, HSPA6, GRINA, AP1S2, MRPL16, PRECSIT, ALDH7A1, NUBP1, CAT, CYB5R3, CNTD1, PSME1, CLYBL, DIXDC1, PEX19, YWHAG, HLA-A, AMN1, MYO5A,
HAPLN3, PLEKHH2, DYNLRB1, SPINDOC, MIR1244-2, DGKA, SLC6A16, ARFGAP3, MACF1, SRPK2, ODAD4, RASA4, NAA80, LOC730257, TRAF1, IFT25, LUZP6, MTPN, PROCA1, GCC2, SNRNP40, EMILIN2, CERK, DYRK3, TRIM21,
DENND2D, IMPA1, AFMID, SGTB, NACAD, FTX, QNG1, SEC14L1, PGM5P2, KCNAB2, MOB3C, GATD3, RAB41, RAB3IL1, GALNT18, FN3KRP, SPATA6L, CPNE5, SH3BGRL, MOB3A, HK2, SDCBP, PPP6R2, SLC27A1, EFHD2,
PCID2, HMGXB3, SHFL, GAS6-AS1, SH2B3, FADS1, TCEAL9, GAS6, IFFO2, PKN1, PJA1, LIPE, THEMIS2, SAMD9, FBXO38, ALG13, AMPD1, TTC21B, LOC646626, FRS3, IFI27L2, PYGB, KIF3C, GNB5, CEP112,
SH3BP2, SSH2, MYRF, G3BP1, DNPEP, CHCHD5, ACTRT3, SLC1A4, MIMS2, GSPT2, DGAT2, AHCYL1, RNF126, SMG8, GLDC, CCDC88A, LOC730098, ROBO3, UHRF2, NSRP1, AP4M1, TMT1B, GRK5, CRYZ, RPL23A,
CXXC5, CARMIL3, TMEM53, HIRIP3, KIAA1549L, LIMS2, CORO7-PAM16, VTN, SLC4A7, STARD9, ACSL4, MPHOSPH9, SYNE3, TCEAL3, C3orf18, PROCR, MAST2, DNAJC12, ABCD1, CYLD, AGBL2, PLGRKT, C14orf93, PPAT, HOXB9,
STRIP2, RTN2, DNAJC3-DT, AK3, SLC6A6, PNPLA2, UTP11, ST6GALNAC4, SULT1A1, PRKCA, NRGN, RPSAP9, ANTXR2, BBX, BACC1, LOC100130950, MBLAC1, RNF113A, KLHL12, PLCG2, AMZ2, PPP1R18, MIR423, EFL1, NLRX1,
TBC1D24, FAM120B, HPCAL1, P3H1, CROCC, DNAJC3, ZNF263, FHL3, BICRAL, MARCKSL1, YWHAEP1, CDC34, CCDC171, CRELD1, DUS3L, SLC25A24, MAP1LC3B, CAP1, PRR7-AS1, SLC35E4, WIPF1, NCAPH2

Gene set: ABC-1
